decreased circulating interleukin-10 level
Rattus norvegicus, Rat Genome Database, Mammalian Phenotype annotations

reduction in the amount in the blood of a cytokine produced by a variety of cell types, including T-cells, monocytes, dendritic cells and epithelial cells that exerts a variety of effects on immunoregulation and inflammation

Identifier: MP:0008594
Synonyms: decreased circulating CSIF-10 level; decreased circulating cytokine synthesis inhibitory factor level; decreased circulating IL-10 level; decreased circulating IL10 level; reduced circulating CSIF-10 level; reduced circulating cytokine synthesis inhibitory factor level
Parent terms: is a abnormal circulating interleukin-10 level; is a decreased circulating interleukin level

Genes whose perturbation gives this phenotype (1):
- Cfb (complement factor B): PMID:28739975
